# HOXD3 (homeobox D3)

Organism: Homo sapiens
Source: ChEA3 tissue library, pancreas
Content: genes co-expressed with the factor in samples of this tissue

Co-expressed genes (300):
HOXD4, POU3F3, AC009336.19, DBX1, UNCX, HES5, SOX3, POU3F2, GSX2, NEUROD4, HOXD1, POU3F4, NCAN, CRB2, FAM181A, RFX4, NEFL, SEMA5B, PAX3, SLC6A5, VANGL2, DPYSL5, SOX1, CNTN2, LRRC4B,
NHLH1, CAMKV, FGFBP3, CNTFR, HOXC4, NEUROG1, CELSR2, STMN4, SOX2, MSI1, PCDH19, RP11-325K19.6, TUBB2B, SALL1, NRARP, IGDCC3, HOXA4, LBX1, ADGRB2, GFRA1, OR5M3, RP11-216N14.5, SCRT2, PHF21B, MPPED1,
SDK2, AC138647.1, HOXC5, FAM131B, OTP, NES, CDKN1C, NHLH2, TLX3, C2orf69P3, RCOR2, RHBDL3, NELL2, SOX21, ZMYM3, SLIT1, BRSK1, ELFN1, FAM171A2, HOXB1, AUTS2, CPZ, MARCKS, MEGF10, NDNF,
IGF2, SP8, RP11-815I9.3, CACNG7, MEX3B, RP11-364B14.3, PTPRS, LLGL1, GPR50, RP11-179G8.1, ZIC1, LHX5, IRF2BPL, IGFBP2, CBARP, FNDC5, SAT1, SPSB4, HOXB2, TFAP2B, WSB1, ROBO3, GAREM2, BCAM, LRCH2,
HOXA5, P2RX3, C2CD4C, GFRA3, GPM6B, IER2, TTYH1, TXNIP, HS6ST2, HES4, DMRT3, NRXN3, HAPLN2, FRZB, RPRM, GOLGA2P10, HOXA1, MAF, RNF44, QKI, GPC2, CARTPT, WDR86, FOXB1, MYCL,
FZD9, APC2, PTPRZ1, RP11-344E13.1, GPC4, MOXD1, CRABP1, SOX11, GDF3, CADM3, HES6, TMEM178A, SETD5, HOXB4, BOC, LRAT, EFS, DOT1L, GRIN3B, NLGN2, IGDCC4, NOTCH1, EGR1, SYN3, ARK2C,
PRR5-ARHGAP8, KLF2P1, CECR2, CIMIP2B, RP11-433A19.2, DCX, NPW, CCDC136, RP11-580J4.1, KDM6B, DNM1P50, BTG2, SHD, CASKIN1, F8A2, STOX2, NFRKB, WNT6, LRRN1, GNG3, TRAV28, HOXB3, FGD1, LRRC73, PBXIP1,
FTH1P19, NR2F6, NKX1-1, KIF26A, ZFHX4, ATP1A3, CBLIF, IFT140, SLITRK2, TM9SF4, PPP1R2P4, TLCD3B, TMEM190, ASXL1, PLP1, GALNT16, RAP2C, NEUROG2, BRSK2, SBK1, FIGNL2, PTCH1, EBF4, ARID3A, RP11-552E4.2,
FAR2P1, GTF2IP1, B4GALNT4, TTYH3, NINL, FZD2, PLPPR3, PHOX2B, KLHL13, BHLHE23, CYP4F27P, HES1, HIF3A, ANKRD63, PURG, RAD1P2, SOX12, PPP2R3B, NOVA2, PRRT2, ZFP36L1, RP11-104C4.4, RBM46, GRHL3, EVX2,
OR8X1P, FAM219A, AC096582.8, IER5L, TCF7L1, PRKCG, CLIC5, MYCN, ZNF775, RP4-669L17.8, CRISPLD1, GLCCI1, RP5-961K14.1, FAT4, RARB, MEIS3, HOXA3, TSPAN18, KCNH8, TTLL10, PRDM13, TMEM47, MSL1, NHLRC4, GALP,
PPP1R3B, YPEL4, RYR1, ISYNA1, MAGED4, LL22NC03-24A12.9, EMID1, SERTAD2, OTUD5, GSTA3, CTD-2410N18.5, BMP3, HCFC1, PAX7, ULK1, PROC, PPP6R2P1, CADM4, COL4A5, RBM20, KCNT2, TPRX1P1, RP11-561C5.4, MFGE8, FRMPD2B,
SLC15A2, MKRN4P, PLEKHG4B, OVGP1, POFUT2, LONRF2P2, NMNAT1P5, VPS37D, HIC2, LCN9, MAP3K19, MAZ, BASP1, ANKRD13B, ZFP36L2, NR2F1, FAR2P4, P3H4, PLD3, DLL1, RBM33, SERPINF1, HNRNPA0, KATNBL1P5, ADAMTS7
